Telomer Attrition Triggers Genomic Instability
Homo sapiens, Enrichr library Elsevier Pathway Collection

Set type: genes taking part in a curated pathway
Resource: http://www.transgene.ru/disease-pathways/

Genes (40):
- ABL1 (ABL proto-oncogene 1, non-receptor tyrosine kinase)
- AKT1 (AKT serine/threonine kinase 1)
- ATM (ATM serine/threonine kinase)
- ATR (ATR checkpoint kinase)
- CDKN1A (cyclin dependent kinase inhibitor 1A)
- CTNNB1 (catenin beta 1)
- DKC1 (dyskerin pseudouridine synthase 1)
- EP300 (EP300 lysine acetyltransferase)
- ESR1 (estrogen receptor 1)
- GLI1 (GLI family zinc finger 1)
- HNRNPA1 (heterogeneous nuclear ribonucleoprotein A1)
- HNRNPA2B1 (heterogeneous nuclear ribonucleoprotein A2/B1)
- MRE11 (MRE11 double strand break repair nuclease)
- MYC (MYC proto-oncogene, bHLH transcription factor)
- MYCN (MYCN proto-oncogene, bHLH transcription factor)
- NBN (nibrin)
- NFATC2 (nuclear factor of activated T cells 2)
- PAX8 (paired box 8)
- PINX1 (PIN2 (TERF1) interacting telomerase inhibitor 1)
- POT1 (protection of telomeres 1)
- RAD50 (RAD50 double strand break repair protein)
- RTEL1 (regulator of telomere elongation helicase 1)
- SP1 (Sp1 transcription factor)
- STAT3 (signal transducer and activator of transcription 3)
- TEP1 (telomerase associated protein 1)
- TERC (telomerase RNA component)
- TERF1 (telomeric repeat binding factor 1)
- TERF2 (telomeric repeat binding factor 2)
- TERF2IP (TERF2 interacting protein)
- TERT (telomerase reverse transcriptase)
- TINF2 (TERF1 interacting nuclear factor 2)
- TNKS (tankyrase)
- TNKS2 (tankyrase 2)
- TP53 (tumor protein p53)
- TPP1 (tripeptidyl peptidase 1)
- USF1 (upstream transcription factor 1)
- USF2 (upstream transcription factor 2, c-fos interacting)
- WRN (WRN RecQ like helicase)
- XRCC5 (X-ray repair cross complementing 5)
- XRCC6 (X-ray repair cross complementing 6)
